Organism: Homo sapiens
Source: miEAA, miRBase Cluster precursor

microRNAs (15):
- hsa-mir-506
- hsa-mir-507
- hsa-mir-508
- hsa-mir-509-1
- hsa-mir-509-2
- hsa-mir-509-3
- hsa-mir-510
- hsa-mir-513a-1
- hsa-mir-513a-2
- hsa-mir-513b
- hsa-mir-513c
- hsa-mir-514a-1
- hsa-mir-514a-2
- hsa-mir-514a-3
- hsa-mir-514b

microRNA set: chrX 147189704 147284728
